phosphatidylinositol bisphosphate phosphatase activity
Gallus gallus, Gene Ontology annotations

Catalysis of the reaction: 1-phosphatidyl-1D-myo-inositol bisphosphate + H2O = phosphatidylinositol phosphate + phosphate.

Identifier: GO:0034593
Synonyms: phosphatidyl-inositol-bisphosphate phosphatase activity
Parent terms: is a phosphatidylinositol phosphate phosphatase activity
Child terms with annotated genes: phosphatidylinositol-3,4-bisphosphate phosphatase activity (3); phosphatidylinositol-3,5-bisphosphate phosphatase activity (12); phosphatidylinositol-4,5-bisphosphate phosphatase activity (9)
Aspect: molecular function
Evidence codes: IEA electronic annotation

Genes annotated directly (2):
- INPP5B (inositol polyphosphate-5-phosphatase B): enables, IEA
- OCRL (OCRL, inositol polyphosphate-5-phosphatase): enables, IEA

Further genes annotated to more specific terms (20):
- FIG4 (FIG4 phosphoinositide 5-phosphatase)
- INPP4A (inositol polyphosphate-4-phosphatase type I A)
- INPP4B (inositol polyphosphate-4-phosphatase type II B)
- INPP5E (inositol polyphosphate-5-phosphatase E)
- INPP5J (inositol polyphosphate-5-phosphatase J)
- INPP5K (inositol polyphosphate-5-phosphatase K)
- MTM1 (myotubularin 1)
- MTMR1 (myotubularin related protein 1)
- MTMR14 (myotubularin related protein 14)
- MTMR2 (myotubularin related protein 2)
- MTMR3 (myotubularin related protein 3)
- MTMR4 (myotubularin related protein 4)
- MTMR6 (myotubularin related protein 6)
- MTMR8 (myotubularin related protein 8)
- PIP4P1 (phosphatidylinositol-4,5-bisphosphate 4-phosphatase 1)
- PTEN (phosphatase and tensin homolog)
- PTPRQ (protein tyrosine phosphatase, receptor type Q)
- SYNJ1 (synaptojanin 1)
- SYNJ2 (synaptojanin 2)
- TMEM55A (transmembrane protein 55A)
